GO term: negative regulation of aggrephagy
Species: Canis lupus familiaris
Database: Gene Ontology annotations
Description: Any process that stops, prevents or reduces the frequency, rate or extent of aggrephagy.
Identifier: GO:1905336
Synonyms: down regulation of aggrephagy; down-regulation of aggrephagy; downregulation of aggrephagy
Parent terms: is a negative regulation of macroautophagy; is a regulation of aggrephagy
Regulates: negatively regulates aggrephagy
Aspect: biological process
Evidence codes: IEA electronic annotation

Genes annotated directly (1):
- HDAC6 (histone deacetylase 6): involved in, IEA
